Phenotype: absent vas deferens
Species: Mus musculus
Database: Mouse Genome Informatics, Mammalian Phenotype annotations of single-gene genotypes
Description: absence of the secretory duct of the testicle that carries spermatozoa, running from the epididymis, of which it is the continuation, to the prostatic urethra where it terminates to form ejaculatory duct
Identifier: MP:0003557
Synonyms: absent ductus deferens; agenesis of vas deferens; ductus deferens aplasia; vas deferens aplasia
Parent terms: is a abnormal vas deferens morphology

Genes whose perturbation gives this phenotype (5):
- Wnt9b (WNT family member 9B): Wnt9b<tm1.1Amc>/Wnt9b<tm1.1Amc> PMID:16054034
- Pax2 (paired box 2): Pax2<tm1Pgr>/Pax2<tm1Pgr> PMID:8575306; Pax2<tm1Mbu>/Pax2<tm1Mbu> PMID:10934015
- Ar (androgen receptor): Ar<Tfm>/Y PMID:5452809; Ar<tm1.1Verh>/Y PMID:14745012
- Lamc1 (laminin, gamma 1): Lamc1<tm1Umr>/Lamc1<tm1Umr> PMID:12015298
- Emx2 (empty spiracles homeobox 2): Emx2<tm1Sia>/Emx2<tm1Sia> PMID:9165114
